subapical part of cell
Sus scrofa, Gene Ontology annotations

The region of a polarized cell that is just below the apical region. For example, in a polarized epithelial cell, the apical region has an exposed surface and lies opposite to the basal lamina that separates the epithelium from other tissue so the subapical region is further from the exposed surface and closer to the basal lamina.

Identifier: GO:0120219
Synonyms: subapical region of cell
Parent terms: is a cellular anatomical structure
Aspect: cellular component
Evidence codes: IEA electronic annotation

Genes annotated directly (1):
- CROCC (ciliary rootlet coiled-coil, rootletin): located in, IEA
